FOXA3 human tf ARCHS4 coexpression
Homo sapiens, Enrichr library ARCHS4 TFs Coexp

Set type: genes whose expression correlates most with the named gene across public RNA-seq samples
Resource: http://amp.pharm.mssm.edu/archs4

Genes (299):
MST1, CFHR2, ADH1A, NR1H4, C1orf115, ST6GALNAC1, AOX1, UNC5CL, C8A, RARRES2, NR1I2, DHRS11, CYB5A, HGD, CYP2E1, EPS8L2, POR, ERBB3, MUC2, FETUB, SLC22A1, VTN, SERPINA7, A1CF, F5,
LGALS4, SLC39A14, HAO1, AHSG, SERPIND1, TST, F10, FMO3, IHH, C4B_2, ASGR2, FGFR4, C8B, ALB, GC, UGT2B4, REEP6, ADH1C, F12, RRBP1, SERPINA6, GBA3, GCGR, GUCA2A, ANG,
ARSL, CYP4F12, ORM2, HEPH, SERPINA4, HSD17B6, INAVA, APOH, SLC39A5, SMIM22, HPR, UGT1A4, HMGCS2, CYP2C18, AOC1, VIL1, AMN, B3GNT3, HBZ, CDC42EP5, CFHR1, EPCAM, SPINK4, SERPINA11, OLFM4,
GOLT1A, FABP1, IGFBP1, REG4, CLDN7, MYO1D, CGN, C2orf72, PROZ, HGFAC, SLC13A5, RAB17, CFI, AP1M2, SLC17A4, CES2, PAH, CYP2D6, ITIH2, NR2F6, MAT1A, CEACAM1, BTNL3, PPP1R14D, PRR15,
CDHR2, SLC44A4, LGR4, C9, FMO5, EPHX2, KCNK5, CYP4A22, HAO2, SDCBP2, CPN2, TM6SF2, ITIH1, C5, TRIM15, TMPRSS6, CREB3L3, TMEM45B, ELF3, SUCLG2, KNG1, UGT2B7, G6PC1, MOGAT2, AGT,
CYP2S1, KLKB1, AKR1C4, UGT2B10, ACOT12, MBL2, ACSM5, ZNF511-PRAP1, AKR7A3, CPN1, SLC17A2, HABP2, FGL1, AMBP, UROC1, LSR, PROC, TSPAN8, ASGR1, CFHR3, C3P1, UGT1A1, APOF, PRAP1, SEMA4G,
SLC5A9, MST1P2, DPYS, ZG16, GSTA1, APOBEC1, EPS8L3, ARHGEF16, RP4-608O15.3, AADAC, CBLC, GCKR, CPB2, PHGR1, MUC13, PON1, HAAO, FUT3, APOB, MYO1A, APOM, ORM1, F13B, C4BPA, TJP3,
C6, SLC22A7, CAPN9, GPX2, SERPINC1, CP, GJB1, FGA, F11R, SAA4, MMP15, KHK, CAPN5, CHDH, TFF3, ITIH3, USH1C, MISP, F9, CCL15-CCL14, RGN, OIT3, OTC, GPA33, F2,
PRSS8, APOA5, HPN, AFM, GPRC5C, AGR2, RNF128, PTPRH, LRRC31, FAM3D, FCGBP, PLEKHG6, HYAL1, MTARC2, RP11-407N17.3, ACY1, GMDS, FTCD, CYP2C8, CYP2C9, F11, TMEM37, APOC4-APOC2, PCYT2, ENTPD8,
ANGPTL3, B3GALT5, ABCG5, PCK2, ABCG8, SMLR1, NAT2, TMEM82, C2, PLG, SLC28A1, PLA2G2A, AGXT, MTTP, SERPINF2, ADH6, TMEM176B, ALDOB, C3, APCS, CLRN3, CYP4A11, CDH17, EPHX1, NHERF4,
SLCO1B1, ENTPD5, ANGPTL8, SELENOP, SERPINA1, ITIH4, ADH4, F7, EPB41L4B, PRR15L, TMEM176A, SULT2A1, RP11-903H12.5, ITLN1, GLYCTK, FGG, SOWAHB, TM4SF5, CDHR5, MLXIPL, ALDH4A1, INHBC, SLC38A3, GYS2, KRT20,
DQX1, HP, SLC2A2, ASL, CDX2, ISX, CDX1, TF, CFHR4, HPX, SLC25A47, EHHADH, GUCY2C, NR0B2, TMEM54, PCK1, SLC51B, UGT2B15, DUSP9, CYP4F2, RBP4, IL22RA1, PLS1, HRG
